GO0004720 protein lysine 6 oxidase activity
Homo sapiens, miEAA, miRWalk GO mature

microRNAs (3):
hsa-miR-124-3p, hsa-miR-192-5p, hsa-miR-335-5p
